Structure: mc3
Species: Caenorhabditis elegans
Database: WormBase anatomy annotations
Description: marginal cell, type 3.
Identifier: WBbt:0003707
Parent terms: is a marginal cell; is a syncytium; part of terminal bulb

Genes expressed here (8):
- smf-2 (NRAMP-like transporter smf-2): WBPaper00035485
- cyp-33E2 (CYtochrome P450 family): WBPaper00038127
- inx-10 (Innexin;Innexin-10): WBPaper00034741
- gly-11 (Putative polypeptide N-acetylgalactosaminyltransferase 11): WBPaper00044287 | enriched, WBPaper00065841
- ten-1 (EGF-like domain-containing protein;Teneurin-1;Tox-GHH domain-containing protein): WBPaper00036313
- pax-1 (Paired box protein 1 homolog): WBPaper00044190 | enriched, WBPaper00061340
- ooc-5 (Torsin-like protein): WBPaper00044287
- lam-3 (Laminin subunit alpha lam-3): WBPaper00006014 | enriched, WBPaper00061340

Genes expressed here: enriched, WBPaper00061340 (284):
Y53F4B.20, F43G6.16, ztf-16, F28F5.6, gpa-15, dhc-1, trap-4, T20F5.4, fbxc-34, R10E9.3, apx-1, chts-1, lrx-1, C54E4.4, gsr-1, F38A1.8, K08H2.4, T28B11.1, B0286.1, F28B4.4, kbrl-1, bath-10, tmem-218, trap-1, ZK262.2,
slc-9B.1, sec-61.G, air-1, nhr-56, sec-62, C14B9.10, nspg-5, cdh-8, tsp-16, klp-4, tram-1, sulp-3, arrd-23, apl-1, flp-5, lgc-27, nhr-21, Y18H1A.9, afd-1, F43C11.10, aat-1, Y19D10B.6, ntl-2.2, trap-3, ZK829.9,
nspb-8, nhr-131, F31E3.12, piki-1, F07C3.9, clsp-1, F28F5.4, sec-61.B, glit-1, F55G1.1, C01A2.1, ddr-2, F54D5.5, myrf-2, Y67D8C.9, plpr-1, C23H5.12, kin-33, argk-1, R09D1.12, pqn-96, bath-9, crb-3, T12G3.4, ugt-57,
rabr-1, fbxc-12, gst-3, tig-2, ugt-61, pha-4, ces-2, C06B8.7, dyci-1, cwn-2, let-413, ZK265.7, hlb-1, T26C5.3, enpl-1, hsp-17, imp-2, M79.2, tns-1, oct-2, Y43E12A.2, tsn-1, nhr-133, let-522, C44C1.6,
F55D12.2, F58E6.11, nmgp-1, EEED8.2, R07B1.9, F11E6.8, T28D9.1, ttr-54, nhr-44, T22C1.11, cars-1, trap-2, glp-1, T25B2.2, nfki-1, K10D3.4, K11G12.6, F56D2.3, ptp-5.1, fat-3, hlh-2, htrl-1, pqn-13, F38B6.2, F47B8.2,
hsp-3, T21D12.7, F57B1.6, Y50E8A.5, pes-4, ztf-13, C47D12.4, sec-61.A, vav-1, dsl-7, F53B3.3, gadr-3, ZK512.1, Y46G5A.7, nhx-4, F23D12.10, pdi-1, M110.10, mig-13, sec-16A.1, F21F12.2, W06F12.2, die-1, best-15, ret-1,
frpr-9, pkc-3, T09B4.4, cest-17, R09E10.5, T14G8.3, Y57G11B.2, Y59C2A.2, hgap-2, F55D12.5, nspb-7, inx-2, K02E10.6, faxc-1, F59B10.3, C01G10.5, tmyb-1, swsn-4, Y61A9LA.7, acd-5, agr-1, ZK836.3, dve-1, mig-14, F55A11.1,
pqn-73, F56H9.2, F07H5.13, cutl-28, K10H10.12, cdh-5, dgs-1, gldi-7, odd-2, ajm-1, magi-1, chtb-1, frm-1, ceh-27, F56C9.8, zmp-2, D1022.4, K11H12.5, prmn-1, pqn-36, igcm-3, ptr-19, C05A9.2, Y46G5A.8, elf-1,
ttx-1, C01G12.3, F01F1.15, sel-2, ile-1, dlg-1, W01D2.6, crld-1, vgln-1, pugs-6, spin-2, par-3, D1053.4, eef-1A.2, txt-12, T26C12.3, prkl-1, C01G12.13, C56G2.4, T16G1.9, crp-1, Y9D1A.1, cky-1, pdi-6, itm-2,
zig-4, C23H3.9, eef-2, inx-3, wts-1, tsp-13, ZK899.3, F41C3.8, irk-2, chdp-1, F52E4.5, F54E2.2, C01G10.6, C45B11.6, smf-1, gln-3, vps-45, daam-1, ina-1, ZK287.4, T25B2.1, sssh-1, C14B9.2, pash-1, hyl-1,
irx-1, C04E6.12, cld-9, srdf-2.2, nspb-9, kal-1, R01E6.2, srlf-27, igcm-1, ZK899.2, F14B4.1, F17A9.4, Y65B4A.2, gly-5, lin-12, atz-1, rig-1, sup-37, insc-1, T03F7.7, Y65A5A.1, Y56A3A.22, cogc-6, dhs-16, peb-1,
akt-2, F26E4.7, F02C12.1, nep-16, zipt-7.2, C03F11.2, F56A8.9, F49E10.2, dnj-27

Genes expressed here: enriched, WBPaper00061340; WBPaper00065841 (14):
C14B1.2, ech-1.1, ergi-1, F26F2.8, frm-2, K12H6.12, kin-36, lgx-1, lhfp-4, npr-41, src-2, sym-2, T02E9.5, T20G5.8

Genes expressed here: enriched, WBPaper00065841 (185):
ZK863.8, srj-35, clc-4, K04A8.2, lmd-4, ZK622.4, C25H3.15, gst-39, T05C1.5, F55A4.7, slcf-2, bre-1, fut-6, Y110A2AL.2, D1044.7, latd-1, T20F10.2, aman-3, trf-1, H27A22.1, ceh-53, F07C3.3, str-172, linc-45, hlh-6,
nas-5, F14F9.6, gtnt-28, ger-1, scl-6, samt-1, pqn-75, F59A3.13, F28B12.6, tbc-19, ztf-2, twk-11, nstp-4, hex-2, dod-6, K10C9.9, C56E10.3, cdd-1, C43F9.5, pqn-88, C18E9.9, srlf-12, T20G5.15, dbd-12, srg-17,
F53G2.1, R08F11.7, F31D5.2, F41G3.19, C52B9.8, F15A4.5, nhr-112, phat-3, phat-4, Y82E9BR.6, F20A1.6, H12D21.6, oac-48, zeel-1, W04G5.8, Y55F3AM.11, mtig-1, C50F2.7, dct-16, T19H12.15, Y40H7A.4, nhr-183, Y37F4.8, R09H10.2, acr-7,
F23H11.7, phy-4, lmd-5, Y56A3A.6, tsp-3, C43F9.4, M163.8, skr-21, ttr-38, pst-2, ZK1053.3, C55A1.6, scl-25, Y8A9A.2, tag-293, K07A1.17, pqn-25, sams-4, W03D2.9, mct-3, sams-3, F35A5.2, T05A10.6, gly-10, ugt-59,
Y73F8A.35, fbxa-41, lec-10, F38B6.3, phat-6, Y62F5A.9, Y9D1A.2, F41G3.10, F15D4.4, nsph-1.2, bre-2, R06F6.14, gtnt-24, ZK1055.2, dpy-19, msrp-7, W10C8.6, oac-52, scl-24, smex-2, cyn-17, scl-1, nkat-1, W09C3.3, F16B3.2,
M04G7.1, T11F8.12, pqn-8, srlf-30, K04A8.1, Y57G11A.5, nas-25, scl-5, phat-7, F41G3.21, C06E1.7, nstp-6, oac-13, ZK1055.4, C38H2.2, phat-2, abf-2, oac-22, F23H12.3, idpp-13, K09C8.9, C37C3.12, smex-1, rabr-2, T09A12.1,
F58D5.3, cutl-22, lgc-12, strt-10, T05H4.15, R07B7.6, R12E2.8, lys-8, F56B6.6, lron-2, rsef-1, lat-2, cpt-6, Y24F12A.3, scl-3, wrt-3, M01A8.1, F41H10.5, C14H10.3, F41G3.20, nhr-199, F08A8.5, ilys-6, T26E4.3, fut-1,
hpo-38, F21D9.1, pugs-10, Y51B9A.10, tat-2, scl-7, phat-8, W10C4.1, otpl-5, F13E9.9
